GO term: NAD+-protein-serine ADP-ribosyltransferase activity
Species: Gallus gallus
Database: Gene Ontology annotations
Description: Catalysis of the reaction: L-seryl-[protein] + NAD+ = H+ + nicotinamide + O-(ADP-D-ribosyl)-L-seryl-[protein].
Identifier: GO:0140805
Parent terms: is a NAD+-protein mono-ADP-ribosyltransferase activity
Child terms with annotated genes: NAD+-histone H2BS6 serine ADP-ribosyltransferase activity (1); NAD+-histone H3S10 serine ADP-ribosyltransferase activity (1)
Aspect: molecular function
Evidence codes: IEA electronic annotation; ISS sequence or structural similarity

Genes annotated directly (1):
- PARP1 (poly(ADP-ribose) polymerase 1): enables, IEA; ISS
